layer 6 of RSC
Mus musculus (genes given as human orthologs), Harmonizome dataset Allen Brain Atlas Adult Mouse Brain Tissue Gene Expression Profiles

Set type: tissue
Association: gene-tissue associations by differential expression of gene across tissues
Measurement: gene expression by in situ hybridization

High expression (598):
MFSD2B, GNG12, HP1BP3, PDLIM1, FLT3LG, GXYLT2, GLB1L2, LRRC8B, COL5A1, CAP1, CNOT7, KNSTRN, NSMCE4A, YKT6, UBXN2B, RELL1, NCALD, TMBIM4, PPID, PRRT3, RPH3AL, CERCAM, FHIP1B, UBE2I, TLE4,
G3BP2, GZF1, CCDC27, ANKRD29, GPI, FBXL16, PACS1, CD34, IFT54, TMEM236, HOXC10, SAMD7, CUZD1, ASH1L, KHDRBS3, CCL4, AGBL1, TOP2B, IFRD2, KIAA1217, APH1A, CCN1, CDC25C, SPIB, COX4I2,
IGSF21, B3GALT2, E2F8, ABRA, TRIM59, OR6A2, ARHGAP25, VKORC1L1, MAPK1, PTK2, THBS4, C8orf34, TAS1R2, RTF2, RPRM, UNCX, BAIAP2L2, TNNI3K, POU5F2, LOXL4, CRX, DNAJB8, GALNT9, CPLX3, HDAC4,
CDK2, EFHD2, TRMT9B, MMP16, MAP3K5, CXorf65, PRKRIP1, CDH18, DLL4, LOXL2, SYNJ1, ATP7A, ANKRD17, TMEM179B, NR3C1, POP4, IQGAP3, TET3, TERF2, CCN2, CLDN9, RAB26, PDE1A, NOAZFP, SSMEM1,
PCNA, PHC1, CDRT4, PAFAH1B1, TRHDE, ZMIZ2, CHMP2B, CIBAR1, MED9, CHL1, VPS37B, PRRG1, NFYA, SLC60A1, NKAP, FERD3L, IGDCC3, MPHOSPH6, LOC102723545, SLC35F1, HELB, LMBRD2, ELL2, SSPN, HACL2,
CD6, RAB28, ZC3H14, XKR7, INAVA, RETREG3, UBE2W, KNL1, BPIFA2, GOSR1, RGS18, STK38, PLEKHG5, TPGS2, CCKBR, SH3GL3, VDAC1, HOXA5, IER5, DDX19A, ETV5, DNAH14, OVCH2, PLXNA2, RBL1,
RAI14, GMPR2, TLE3, GPD2, ADD1, SUMO2, EFNA1, NEURL1B, KLHL42, PPWD1, ATRIP, BNIP3L, MDP1, BIRC3, MVD, EPHA5, NEMP2, PTK7, SDK2, MCM7, NUDT4, DPY19L1, ZDHHC9, FEZF2, ASAP1,
MDGA2, MSRB1, RNASEH2C, KAT14, CLSTN2, TANC2, ADAM17, CCDC39, CHMP1A, OSBPL10, PHETA2, CDH20, OSBPL11, R3HDM2, TAF9, MBNL2, ADAM10, POLR2C, PIP5K1C, MAPK10, ACOT12, FOXM1, SPINT1, PLA2G3, ABTB1,
PABPN1L, HCAR1, OR2T1, RXFP1, BPIFB2, SLCO4C1, DENND1C, INS, FBRSL1, PRKCZ, LCP2, VOPP1, ERGIC1, CHSY3, ATP2A2, BLNK, BMP3, SLC25A45, ACTG2, NPTX1, SLC8A1, SETD4, TATDN2, LYG1, CPE,
PPP1R35, CNTN3, CA1, PCDHA12, NDUFAF8, HS3ST2, MMP17, CRYZL1, BTBD8, MAMSTR, FIZ1, DPPA2, ADORA1, NCAPH2, CCND1, VTI1A, SLC30A7, DOK5, EYA4, LRRC25, NUDT11, OR5AR1, ANKLE2, SYTL2, PXDN,
SIRPB1, ACAD10, TBC1D24, ARHGAP28, SYNJ2, PSD3, SEPTIN7, TP53INP1, EFNB1, ICA1, SIRPA, MEMO1, LRRTM3, ACIN1, GRAMD1B, EFCAB6, PODN, AMMECR1L, KLHL41, FIGLA, NLRP6, HOXD13, ZNF729, TLX1, RAB4B,
VPS29, ANKRD33B, NUDCD3, RAB20, VPS26A, ATP8B2, PRSS12, CREBBP, TBR1, SLC4A10, MAP3K21, CLPB, NRAS, ZAR1, ESCO2, ZBTB43, POLA2, CSRP3, ZNF597, NBEA, PRKCE, RPGRIP1, PTPN18, GDF7, NPAT,
PRSS16, FGF4, ARHGEF16, WDR4, IGFBP4, ZNF830, NDST1, GCM2, ZNF593, IPMK, TTC9B, RNF207, YPEL3, ARL4D, NXPH3, DMRT2, JADE2, SRA1, MRPL37, ME3, DTWD1, ALPK2, KBTBD2, OR9Q1, HARBI1,
EFR3A, NR3C2, ALDH3A1, NAA20, PRPF38A, PDCD1LG2, STARD6, SPATA19, TRIB1, ADAMTS9, ALDH1B1, EIF4A2, SLC2A9, PRRT4, ASCC3, XKR5, CNBP, AGPAT2, FBXL20, ZNF846, CD8A, RAB1A, PRKAG2, ACTR1A, GNPNAT1,
DPY30, SLC35B1, FBLN2, SERPINB13, OR51I2, MFAP1, NCKAP1L, WDSUB1, XRCC3, DKK3, ZFP28, ATP1A1, LRP4, PRG2, SFRP5, ZNF112, LIPM, CD3E, STC2, EI24, SLF1, DDX54, CDH11, ZBTB33, NET1,
FPGT, GNB1L, QTMAN, ZNF606, CORT, COA5, SDR42E1, MSH4, TDRD6, DIRAS2, TSLP, MORF4L2, NUDT19, BMP8A, FIBCD1, ID2, PTBP3, DLG1, PEMT, CTSG, SCO1, CST6, RAB5B, SASH3, IL20RB,
PITX3, ZNF326, CCND2, KLF13, PHYHIPL, SLC1A5, ENY2, GNG2, TRIM33, ELF2, LIMCH1, RBBP4, POU5F1, SLC25A23, DHH, XPOT, MAGEB5, SLC35F4, TMOD4, ARL1, TWF2, ZKSCAN2, MYL2, SYNGR1, RAD51C,
LRRC56, MAPK8, PRKAA2, PPP1R3B, PRDM1, CCNYL1, WDR62, PDE4A, SLC2A2, MTERF2, KCNV1, ARHGEF12, DBR1, RARG, SHCBP1L, P2RY6, GKN2, SPATC1, DSC3, BHLHA9, ZNF239, GNPDA1, GZMA, GPR82, PCSK5,
RPL19, FHL5, CLDN23, MBLAC2, CCDC125, PEX12, SNAI1, CAMK1, DTD2, CUL9, PCDHGA1, LDB2, RNF212, KIF23, MIOS, ANG, ARNT, SNX18, CDK5R2, MYADM, B3GALT1, PDSS2, RYR2, CEL, ANKRA2,
TMPRSS15, SMAP1, ORC6, ADCK1, GPR161, MYO9B, YEATS4, FCGR1A, SLC1A2, TDRD1, ZNF250, IL17RA, TNPO3, NRP1, NOTUM, SIRT1, SEMA3E, COL6A1, WDR17, MYSM1, ZNF428, SPRYD7, MELK, H2BC4, TBX4,
TCTN3, SOAT2, FAM110C, NUDT16L1, SPMIP10, BCL11A, CCAR2, OTC, TLE1, BUB1B, CARF, USP25, MRPL57, EED, HSD17B6, DEFB116, SLC2A10, SPATA21, LARP4B, PER1, GRM3, LSM11, NSG2, TMEM38A, NR2F1,
MYL1, EMP3, RASSF10, RPGR, IL12B, PLA2G5, DDX4, RNF43, FDX1, TNFAIP2, ATP12A, TMEM200A, MRPS24, C1RL, PDE7A, SERINC2, PLXNC1, PLEKHM1, UBE2E1, SNCB, NMRK2, OGFRL1, FEM1A, TNMD, DLX3,
IGSF8, SLAMF6, THRA, AHRR, TRAPPC3L, ACTR6, KRT80, HAAO, TMEM178A, POU2F2, MAGEH1, PDK1, SNRNP27, PPP1R9A, IL9R, CYB561D1, TRPC4AP, CBR4, PHRF1, TRDMT1, SLA, HPS4, SLC35A1, OLA1, MLLT10,
MACROD2, PPP4R3B, PGGHG, ZNF710, TARDBP, NPL, ZNF655, ARC, EXTL1, DPEP3, HERPUD2, TYMP, USHBP1, CCDC117, E2F1, SUN1, PKNOX2, KLC3, MEF2D, CHIT1, PXK, GRK3, RNF103

Low expression (544):
ANKDD1B, CHST7, PLPP4, ZNF627, PSMG2, TRIP11, GNG7, SHLD1, FFAR4, PAX2, NHSL1, SLC5A8, TCEA3, COL9A2, TAPBP, PNP, BMPR1B, CYP2C9, LMOD2, MAEL, TFPI, ADAMDEC1, FAM221B, CCDC177, ATP11C,
ACTR5, MIP, DNM2, DDX60, DNAJC19, FAM209B, TRARG1, CDCA4, GPR160, SLC25A25, VGLL1, TCN2, OC90, SNRNP48, CHAF1A, INO80D, EBF3, NCF4, TRPM3, NAA80, TAFA5, LIPH, SGCE, HEPHL1, CYP2C18,
PNPLA5, CDR2, RIC8B, SULT1C3, NSG1, UPK3B, SPMIP3, GKAP1, CDC50B, ITPKB, RAB32, MROH6, ZBTB25, USP18, PDCD2L, ZDHHC19, PATL2, MMP7, DNAJB4, RASIP1, TAS2R40, UBE2V2, TMEM79, INTS2, CAPN9,
ZNF608, SOX15, SPO11, TRIM26, TP53I13, TMEM231, OR2AG1, C8orf58, FAM90A1, HAPSTR1, AGTRAP, PLD5, PKP4, PAQR5, DECR1, C17orf58, DPM3, VPS50, EDN2, SLC38A10, RIOX1, GSTCD, LRAT, DHRS9, MAB21L2,
CLRN3, ZFAND2A, SIX1, MKNK1, SCN10A, LIPI, IRX4, CEP120, CHORDC1, GSTM2, UBLCP1, VSIG10, TBX21, REPS1, CPSF2, SLC2A3, PDE6H, PEAR1, PTPN13, TIMP3, SH2D1A, TMEM53, RTN4IP1, EPAS1, NID2,
HDDC2, CHEK2, ZNF462, ADAT1, SPATA20, BMX, ELOF1, POLR2B, ZFHX3, TAPBPL, VARS1, MAP3K19, SMAD2, IZUMO1R, COL4A5, CYP1B1, SERPINE2, SHE, PDE3A, SLAMF7, CRYBG1, LAT2, PRDM14, CCDC89, OLIG3,
OAS1, KIF17, FIG4, PDK4, B4GALNT2, GPC5, FERMT3, STYXL1, TEX261, TMF1, ISCU, HOXB6, ZNF217, LARS2, PPP4C, MAP3K4, CTXN2, CGAS, CDKAL1, TYK2, LOC101929469, MEGF11, CD53, DPP6, SPATA22,
GCH1, ANGPTL4, TMEM207, ERCC4, UVSSA, MAP7D3, TMEM67, MCM8, WDR46, GPR156, SPR, EIF4ENIF1, DDX52, MEPCE, MYLK4, SECISBP2, FBXW2, PAK2, RNF7, NUBP2, TRPM5, MYRF, GPR15, TMED10, PHACTR3,
CDADC1, FAM20C, INMT, CFAP54, CRYZ, SPP1, PRKCH, HGS, CCDC171, LRCOL1, NFATC2, SPAG7, SLC67A2, TREX1, MRGPRE, CD177, LRRC49, IL17RC, SYCP2, CADM3, RAG2, NANOS3, DTWD2, PDGFRL, CHERP,
MGP, ANKUB1, ENKUR, ENTPD2, CTNNAL1, RPP30, LOC100506944, TMEM97, TEX35, NOX3, GP1BA, DCK, AVPR2, RENBP, RAD17, MRGPRX3, CENPU, PPY, CHRNE, CAPN5, RPL27, CIB1, BCL6B, RNASEH2B, CREB3L1,
SFRP2, NOTCH4, TGFBR2, CAVIN3, NAALADL2, NFATC1, TLL2, ITGAX, PTPN22, SDCBP2, CYP2E1, SMPX, MZT2A, PRSS41, TXNRD3, OSTM1, IFT122, TBC1D10C, CCDC34, HEXIM2, PBDC1, BNC2, TAS2R16, LRRC27, RPS6KB2,
TP63, LRBA, ST6GALNAC2, MPND, CFAP161, PUF60, NECAP1, HYAL3, PKD2L2, TIMM23, ENO4, POLR3E, ATP2B3, CTNS, ISOC1, FBXO5, CDK20, UTF1, SBK3, SPPL2C, PDP2, GPX2, UQCRQ, TMEM106C, PATE2,
DOCK11, IGFBP7, IFNGR1, DNAAF11, KRT26, NDUFA12, CEP41, CRISPLD2, CHSY1, ABCC12, PALS1, LIPT2, RPL3L, PRPSAP2, ZBTB7B, TMEM145, ZNF2, PIK3R4, ZSWIM2, RAD51B, HYAL4, KIZ, NDNF, OVCA2, GLRA1,
SRD5A3, TTLL12, DTD1, CHRNA3, COL6A6, CST8, MESD, LRRC8C, JKAMP, TRIM56, ZSCAN22, MSRB3, METTL21A, EVA1A, KASH5, AAR2, WDFY3, NDC80, MYCBPAP, FMN1, TKT, CUL7, SLC30A10, TTLL1, IFNK,
ISG20, SEMA3D, REG3G, LVRN, YTHDC1, IBTK, PTBP2, SLC38A9, CDH17, SNAPC4, C20orf141, TMEM225, KLHL9, ARL6IP6, PANX3, TSHZ1, PAPPA2, TMEM204, TMEM260, HEY2, KRT13, WDR38, PCDHA6, FAM185A, CASP3,
PMEL, PTTG1IP, BCAR1, RAB39A, CLPTM1, EPB41L3, BET1, NSUN4, OR52B2, NAPEPLD, GRIA4, DSCC1, ERP27, BBS2, PLXNB2, C1orf50, SMIM3, TEX55, MBD4, VEPH1, UBQLNL, RASA4, ASB14, AXIN1, CTF1,
SH2B2, SMPD2, ATP2C1, TPPP2, NUCB1, ADGB, METTL26, NUP93, FAM78B, ATOX1, BBOX1, DHRS13, SLC39A12, GPAT2, TNIP3, CDX4, RCBTB2, GJA8, OR10C1, NAP1L4, CREG2, SBNO2, NUP98, FMNL3, PCDHB14,
CASKIN2, HBEGF, SFTPC, NLRP4, IFT52, TGDS, TMEM176A, MAPKBP1, TMEM168, GPR153, SLC12A5, TESPA1, MOSMO, SLC35D2, OSTC, METAP1, NEK8, GGH, SLC25A27, EEF1D, TAS2R1, BCL2L12, LSM14B, TOP3A, AUNIP,
H1-3, GNMT, USP19, SPTSSB, BCS1L, NPFFR2, THEMIS, HHAT, SAMD4A, GPN3, STON1, DDRGK1, GET4, HAS1, EIF2B3, LGALS3, PTGFR, PPIH, MMP15, UBR7, CD8B, MRPL19, RIT1, TFE3, ANGEL2,
HCK, TSTD2, DACH2, TPH1, RTP1, DRAXIN, UFSP1, TBC1D12, RASEF, TRAP1, XDH, ARMCX6, KIAA0040, RMDN2, PPP4R1, THUMPD1, TMCO5A, ZFAND2B, C5orf46, NSRP1, ADAM28, SIM2, NEK5, MTM1, HCN3,
MAGED2, SLFN12L, DACT1, GPR22, REEP4, RNF34, COA8, NOP9, FKBP11, CCT7, NODAL, DNAJC11, CDKN2A, CLEC10A, RGCC, NSUN2, DERL3, TAF15, ZNF521, SLC16A8, TMX2, ALOX5, MMP10, LMCD1, HPCAL1,
GLI1, VWA3A, ZCCHC4, COL8A2, LOC101929327, SERPIND1, MACROD1, TAS2R60, UBN2, APOOL, BCLAF3, COL9A1, RYR1, ACE2, ST18, CD14, TRIM68, LPO, GALM
